Gene set: MP_DECREASED_WHITE_FAT_CELL_NUMBER
Species: Mus musculus
Database: MSigDB 2026.2.Mm, Mammalian Phenotype Ontology
Description: reduction in the number of fat cells with light coloration and few mitochondria
Exact source: MP:0009131

Members (16):
Bscl2 Cspg4 Agpat2 Pcna Ninj2 Pparg Fgl1 Igf2bp2 Phf2 Lep Arhgef11 Gk5 Coprs Asap1 Ksr1 Ptpn11
